# lung epithelial cell differentiation

Organism: Macaca mulatta
Source: Gene Ontology annotations
Aspect: biological process
Evidence codes: IEA electronic annotation

The process in which a relatively unspecialized cell acquires specialized features of an epithelial cell that contributes to the epithelium of the lung.

Genes annotated directly (1):
- GRHL2 (grainyhead like transcription factor 2): involved in, IEA

Further genes annotated to more specific terms (1):
NFIB

Identifier: GO:0060487
Parent terms: is a epithelial cell differentiation; is a lung cell differentiation; part of lung epithelium development
Child terms with annotated genes: club cell differentiation (1); type I pneumocyte differentiation (1); type II pneumocyte differentiation (1); lung ciliated cell differentiation (1)
